GO term: exon-exon junction complex disassembly
Species: Xenopus tropicalis
Database: Gene Ontology annotations
Description: The disaggregation of an exon-exon junction complex into its constituent components.
Identifier: GO:1903259
Synonyms: EJC disassembly
Parent terms: is a protein-containing complex disassembly
Aspect: biological process
Evidence codes: IEA electronic annotation

Genes annotated directly (1):
- pym1 (PYM homolog 1, exon junction complex associated factor): acts upstream of or within, IEA
